Organism: Saccharomyces cerevisiae
Source: YeastEnrichr library GO Biological Process 2018
Set type: genes annotated to a Gene Ontology biological process

Genes (28):
SLM1 EMP70 VAC7 SLM2 NUP170 VAC8 NUP145 RIM21 SPO71 FHN1 GTR1 OPY2 YPP1 NCE102 EFR3 IST2 NUP57 ENT4 ICE2 TMN3 NUP2 NUP157 GWT1 TMN2 SEC4
NUP49 NUP100 GTR2

Gene list: protein localization to membrane (GO:0072657)
